regulation of protein localization to cell-cell junction
Gallus gallus, Gene Ontology annotations

Any process that modulates the frequency, rate or extent of protein localization to cell-cell junction.

Identifier: GO:0150106
Parent terms: is a regulation of protein localization
Regulates: regulates protein localization to cell-cell junction
Child terms with annotated genes: positive regulation of protein localization to cell-cell junction (3); regulation of protein localization to adherens junction (1)
Aspect: biological process
Evidence codes: IEA electronic annotation

Genes annotated directly (1):
- ZDHHC7 (zinc finger DHHC-type containing 7): involved in, IEA

Further genes annotated to more specific terms (4):
CTNND1, VCL, PECAM1, DSG2
